Organism: Homo sapiens
Source: miEAA, NPInter mature

microRNAs (35):
hsa-miR-615-3p, hsa-miR-323b-3p, hsa-miR-519a-3p, hsa-miR-614, hsa-miR-888-3p, hsa-miR-518e-3p, hsa-miR-3139, hsa-miR-508-3p, hsa-miR-29a-3p, hsa-miR-513b-5p, hsa-miR-518f-3p, hsa-miR-519b-3p, hsa-miR-519c-3p, hsa-miR-520c-3p, hsa-miR-1226-3p, hsa-miR-523-3p, hsa-miR-526a-5p, hsa-miR-182-3p, hsa-miR-29c-3p, hsa-miR-939-5p, hsa-miR-183-3p, hsa-miR-522-3p, hsa-miR-920, hsa-miR-489-3p, hsa-miR-136-3p,
hsa-miR-205-3p, hsa-miR-518d-3p, hsa-miR-2115-3p, hsa-miR-874-3p, hsa-miR-3192-5p, hsa-miR-3065-3p, hsa-miR-29b-2-5p, hsa-miR-3158-3p, hsa-miR-146b-3p, hsa-miR-140-3p

microRNA set: MVP
